MELK (maternal embryonic leucine zipper kinase)
Homo sapiens, KEA3, The Kinase Library library

Content: substrates predicted from peptide-array kinase motifs

Predicted substrates (829):
AFAP1L2, ENAH, TBX15, CDK13, PPP1R12B, SEMA6B, NCAPH2, SMPD4, ARHGEF17, ORC3, RHBDF1, APTX, CACNG2, INF2, SYTL1, CAMK2D, RAP1GAP2, SPG11, USP40, SEMA6A, ARHGAP19, SON, PFKFB2, CDC25A, ZBTB44,
ESR2, GPR174, JAKMIP1, TACC2, BAHD1, MTMR10, PHACTR4, ARHGAP15, RNF157, PRPSAP2, TP53I11, PIKFYVE, DST, MAP7D3, SLC20A1, ZRANB1, GIT2, REV1, NFATC4, MARCKSL1, PRXL2B, MLPH, CDCA2, MZT2B, EMSY,
ZNF609, PRM2, RUNDC3A, KLC4, METAP2, TOGARAM1, CDK5R1, SCN8A, DONSON, GYS1, NFATC2IP, DHX15, NUMBL, UBE2O, RBM12B, DOCK7, SPHK2, MKNK1, UTP25, MYOF, LRRC8B, MYOM3, KCNA1, PHKA2, FYCO1,
TAB2, CRACDL, ADD3, SIPA1L3, MELK, GP1BA, JPH2, S1PR1, RIMS3, HMGXB4, ADD2, PPP1R10, ESYT2, CBX4, RND3, AEBP2, UNC45A, SP100, WDR62, SENP7, LARP1, CABLES1, USP13, KIDINS220, CUL4A,
RASAL2, NET1, MSANTD4, EPB41, DMWD, PPARGC1A, PDCD4, SGO1, KCNK3, NDRG2, TWIST1, ARHGAP22, RIMS2, AKAP12, ERBB2, RAVER1, SCN5A, PI4KA, CLK4, SKP2, HCFC2, CEP57, DMXL1, CDK9, MARCKS,
LTV1, ASH1L, PHC2, RHBDF2, RNF19A, BAIAP2L2, DDX20, KIF23, USP8, SLC18B1, BLTP3A, CDK16, NIN, PPP4R4, DLC1, KAZN, SH3PXD2A, SARM1, PPFIBP1, CTDSPL2, PABIR2, PPP1R14A, BRCA2, SYTL2, RYR2,
MMACHC, GATA3, ARHGEF2, HNRNPCL2, SMARCAD1, KCNJ16, NCOR1, BAZ1A, MS4A1, SEPTIN1, CGN, ZNF787, DHX36, SLC8A2, PDE4C, NLRP3, TRA2A, BRCA1, SOWAHB, CDK17, RHPN2, THRAP3, LOXL2, LTF, TOR4A,
ZNF185, SEC23A, NGDN, BRPF1, P2RY2, KANK2, UBA1, PRKD3, NGFR, ZFP90, RGS3, CEP131, BICDL2, TMEM200A, DYNC1H1, CEP170B, SH3RF1, HECW2, SCN11A, KIF2C, EIF4G1, SBF1, DMAP1, PHLDB2, PIK3R1,
SHTN1, CLASP1, MICAL3, LATS1, ANKHD1, RGS18, NAV2, RIN2, PLS3, SENP2, HNF4A, PRDM2, STXBP5, NOLC1, CRYBG1, RAB18, ATAD2, AFF4, ULK1, ZNF462, JRK, REEP4, LUZP1, ADRA1A, IER2,
CDKN1A, MINK1, DAPP1, RPS6KA2, DOT1L, PRAM1, POM121, WDHD1, PLK1, ADRB2, ABCC3, BDP1, HECTD4, CASP6, GPATCH2, DGKZ, PDPK1, PLEKHA2, RARG, RPL27A, FNIP1, SH3RF3, USP21, WNK4, CDK12,
RALY, PFKM, MATR3, EPB41L2, FRYL, PPP2R5C, ZNRF2, AMPH, CAMSAP1, TAF15, THOP1, RSRC1, JAKMIP2, PPP1R3G, PLD1, NIBAN1, RIMS1, SPATS2L, PRRT3, ZFC3H1, HNRNPCL4, DAPK1, ABCB1, STAT2, LYL1,
REM2, TRPM2, RRAD, PFKP, GOLGB1, KNOP1, CAD, TRAK1, HNRNPCL1, RBM14, ARHGAP32, RACGAP1, CCDC88B, DAAM2, SRSF5, PDE4D, MZT2A, PEX1, RBM12, PLEK, NCAPD3, PLEKHH2, PHACTR2, FHOD1, FAM47A,
SRGAP2, TRIT1, KIF1C, BLVRA, SRSF4, SCAF11, IQGAP3, CHERP, ISCU, TP53BP1, ZZEF1, REPS2, MAP9, MICALL1, DLGAP1, DR1, CABLES2, ARHGEF18, STAR, CAMK2A, EPN2, SMTNL2, RAB11FIP1, ATOSB, PHF14,
TNFRSF11A, PCF11, SLA, TLK1, CPSF4, LYSMD1, NEDD4, BCL2L11, CIC, SLC14A2, PHKA1, SRSF3, RSBN1, LYSMD4, FAM91A1, STX7, NF1, INCENP, USP34, MAP7, MRTFA, TPCN1, ATF1, CHD1, APBB1,
ECT2, LRRC8A, REV3L, MEPCE, LEMD2, IQCE, DLGAP4, PDZD7, KNL1, ABI1, PIK3AP1, MORC3, NUMA1, CLIP1, SRSF10, DUSP9, ITSN1, NUMB, SACK1B, PDE3A, SAXO6, ZFP36L2, KIAA1614, TCF20, STARD8,
STARD13, PKP1, CCND1, POU5F1, CHKB, PPP1R3E, ABR, PHF3, FRMD8, GPATCH8, PABIR1, SRRM2, VTI1B, NKX3-1, RASIP1, CCDC18, HNRNPM, ITPRID2, NHSL1, PREX1, SHC1, FOXP3, EI24, ZNF212, NADK,
GRIN1, SPIRE1, MYO10, PDE4A, WASHC2A, PHF20, NHLRC2, TRAPPC10, LNX1, MAP4K3, PIP5K1C, BLTP1, PITPNM2, DRD2, ARHGAP21, MYO18A, GANAB, TATDN2, BRD1, LDB3, NCOA6, TDRP, SYMPK, RUNX3, WASHC2C,
CAVIN2, SSH3, DAP3, SAMSN1, PTH, MYG1, TRIM17, DENND6A, PIANP, PRKCQ, NOP56, MPIG6B, FNDC3B, SUPT16H, MTCL2, PPP1R8, KPNA3, DDX54, APOBEC3B, GRK7, PIGB, RBM15, CDC5L, SMC5, PDZD2,
PHF2, HNRNPCL3, VASP, EXOC7, GUCA1B, TRAK2, NUCKS1, SETMAR, YTHDC1, RIF1, HECTD1, NOP2, BSN, KLC3, AASDH, CCDC88A, ARHGAP11A, PARD3, PCNX1, EXOC2, RRP1B, PRPF8, UTP20, RAP1B, RPL7L1,
DUSP7, SLC20A2, CASKIN2, PANK2, ALPK3, STX12, MIS18BP1, RAPGEF6, RGCC, RASSF1, ARHGEF12, DGAT1, SACK1G, E2F7, PRKAG2, RPL13, CACNA1C, H2BC3, FADD, CAMSAP2, RAP1A, CARD11, APC, TOP2A, TRA2B,
MYO5B, PRICKLE3, TASOR, TBC1D5, ANK3, MYRIP, ADD1, DRD3, CAPN2, RPL31, SYNE2, DSP, INSIG1, NAV1, PPIP5K2, SRSF1, PRR14, PML, SIPA1, NCF1, NAV3, MYH11, SIRT7, SLC66A2, ZNF318,
CASP9, ULK2, SRSF2, KIF4A, USP6NL, URI1, MAP4K4, GEMIN2, TAPT1, KDM3B, MLKL, PDE4B, GLI2, SRSF7, CDC42EP4, TFAP2A, NSMCE4A, MAST4, GEMIN5, TNIK, ARHGAP6, PRKD1, ZRANB2, GABRB1, ILDR1,
MAP3K11, TTC39B, ARHGAP39, TRAPPC14, PFAS, ICE1, ARHGEF7, MYBPC3, GAS2L1, IL1A, HEATR3, NCAPH, SSH1, NOPCHAP1, CDCA8, RAP1GAP, AFF2, FGD1, TKFC, BCL9L, SASH3, MAP4K2, ATP1B4, KLC2, CAMKK1,
CDC27, CDC42BPA, YJU2B, ATR, SLK, RBM27, INTS3, SNAI1, CAMKK2, KMT2A, SRSF6, CRK, FAM53B, UBR5, ABI2, SYNJ1, MDH1, RPL28, LDB1, MAP3K20, MKI67, BOD1L1, PRR5, SELENON, GPR15,
SHANK3, PRKD2, HNRNPC, RPTOR, ARAP2, LRFN1, FAM120C, SF1, KCNN3, CLK3, PIK3R5, MARK3, ABL2, KMT2D, AFTPH, CERK, SYT6, TCAP, NHS, DDX3X, MTCL1, POM121C, KDM5C, ESR1, WDFY3,
RFX5, AKAP9, GRM7, GABRB3, SRSF12, CAMK2G, CDKN1B, GRIPAP1, EPPK1, RAB3GAP1, PAK3, BEST1, DEPDC5, AK5, EDC3, RCSD1, ETHE1, KCNMB4, BUD13, PELI1, IL2RA, PLEKHA1, ABL1, TBC1D4, BIN1,
NOS3, RNF111, PYGO2, FOXO1, PRKDC, KIF27, NHSL3, ZDHHC5, DEPTOR, ZMYM4, NBEAL2, HNRNPU, SYN1, UBE2T, ANKRD17, SHROOM3, SHROOM2, GATA6, PDE3B, SPECC1L, APBB2, CENPL, CUX1, TMEM100, WASF1,
BNC1, GTSE1, NIFK, PCM1, ARHGAP23, ROBO1, CD22, WDR81, RUNX2, PCTP, C2CD2, MYCT1, CCSER2, SH3BP2, MCRS1, AJM1, SPEG, RUSC2, PLPP7, KIF16B, MAPKAP1, JMJD6, DCAF10, NCSTN, TRPS1,
MYO9B, DNTTIP1, IRS1, SPAG9, IQGAP2, ATRX, PTPDC1, SCAF1, FRMD4B, GLI3, CLK2, KIF7, KRAS, TERF2IP, RIPOR2, PAK6, MRPL17, STX1A, RBBP6, MAP4K1, UVSSA, NFATC1, MEX3C, NFE2L2, DOP1A,
KCNK9, SETD1A, SPN, MAST2, CDCA7, ADRB1, ERBIN, KCNH2, LYST, SETD2, RASGRF2, TP53RK, RAPH1, MAP7D1, SOX9, BMPER, PALM2AKAP2, KIAA1217, ZC3H18, RASGRP2, PPP1R12C, TERT, PRKAR1B, ARHGEF28, PPHLN1,
RREB1, TMEM9B, TRIM65, PLCL1, STK39, DUOX1, MAP3K2, CEP170, TLN1, KCNK2, KCNN2, APP, AHNAK, CLVS2, ATP10B, FARP2, WDR91, PLEC, SCLT1, FLNA, TTN, PBRM1, H2AX, SPIN1, PIP5K1B,
IRS2, MLLT3, HEXIM1, FOXM1, RARA, PLCL2, TANC2, ZC3H13, INPP5D, SRRM1, GAS7, DDX39A, OGT, ARHGAP45, CDC26, P3H3, HIRA, CERT1, BTK, KANK1, NGEF, EXPH5, ITGB1BP1, EPS8L1, RHOA,
LIMD1, RAPGEF2, LARP4B, TRPV1, SAMD4B, LIMD2, UCKL1, WWC3, ORC1, UBAP2L, GIT1, ALDOC, EIF2S2, RRP12, STRN4, CFTR, RPS6, PAK4, VIPR2, OSBPL10, PPP1R12A, PPP1R3D, PRR12, CCDC86, SUCO,
CRACD, TDRD3, RALA, CREB1
